Organism: Homo sapiens
Source: ChEA3 tissue library, fibroblast
Content: genes co-expressed with the factor in samples of this tissue

Co-expressed genes (300):
RP11-548K12.9, RP13-565O16.2, AC003045.1, PRAC1, MTND5P14, MTCO2P16, AMY2A, RP11-257I8.1, MTATP6P16, FBXO39, RP11-548K12.4, RP11-748L13.7, RP11-748L13.2, TRBV11-3, RP11-509P12.1, YY1P2, AC006466.5, RP11-126M14.1, RP11-98P2.1, USF1P1, RPS24P7, FAAHP1, DGAT2L6, AC066692.3, RP11-244K5.6,
RP11-479F13.1, TMEM14EP, NPIPB8, DOC2GP, APOOP1, RP11-19P22.2, LSM1P1, CTD-2037K23.1, HMGN2P13, XXBAC-B476C20.11, RBM7, MTND4P14, NFYAP1, HTR1F, RP11-362A1.2, MSH3, AC016727.3, PTGES3P4, NPRL2, PAICSP1, PRAC2, RP11-179D22.1, RP11-308D16.1, ZFP37, MARK2P4,
TMEM168, SLC23A1, OLFM5P, RPL32P29, RP11-106E7.1, SPATA8, BAG2, INMT-MINDY4, MED8, HCFC1R1, RPS27L, AC005488.11, RP5-867C24.1, EID2B, DENND6B, ERICH6B, GMEB1, CLK1, CXorf66, ZNF439, PARP11, RASSF9, BDNF, TUT1, RP11-72B4.2,
ALG1L8P, ATP8A2P2, SEPTIN7P9, FAM135A, GRM1, RPL26P9, PNLIPP1, MOCS2, CHMP2B, VAPA, GNPDA2, NSUN4, RAB6C, SLA, LRRC23, CASP5, PSENEN, RP11-346C16.4, SWI5, ZNF584, AC006014.8, PDXDC2P, BTF3P8, ANXA10, TMEM60,
CTA-963H5.5, ZNF184, AGO4, RGS7, ARL6IP5, RP11-147I3.1, PARP4P1, COQ5, NCOR1P3, EAPP, ALG12, SPDYE8, FAHD2P1, EMC4, MC5R, PRR27, ACTG1P23, TXNDC17, ZNF177, ACTR3C, PFN1P11, SLC26A7, DHRS7, ZC2HC1A, RP11-27I1.6,
WASHC3, ZNF402P, SDF2, FAHD1, CXXC5, HSBP1, GLT8D1, BET1, PCDHB13, SRD5A1P1, NEK6, AP000344.4, CEP76, C14orf119, TCEAL9, MED21, SKP1, NDRG3, METTL25, SMIM9, SMIM29, ATRAID, LSM1, MIEN1, RP11-161H23.10,
RAB14, SYNJ2BP, SDHDP1, SLC38A6, MTND2P33, TRAPPC2P2, PYHIN1, PHYH, BSCL2, C15orf61, CYP24A1, SERTAD1, PCDHB9, SLC46A1, MALSU1, KCNE2, MTND2P31, FAM197Y3, RP11-278L15.4, FRG1, ORMDL2, RNF14, MICOS10P2, MTRF1, SNAPIN,
RWDD1, MED7, RNF24, MTCO3P7, PRELID2, ERMAP, EEF1AKMT1, ZNF706, PSD2, TMEM242, MYRFL, TMEM208, SH3BGR, CATSPERT, REXO2, SPDYE12, TMCO1, MIEF2, SGK3, ODAD2P1, COMT, RBBP4P3, FAM197Y7, OST4, RP11-584P21.4,
PEX3, RPP38, CSPP1, FKBP7, NBDY, SAYSD1, USP30, RP3-418A9.3, VRK2, VMP1, DCAF4L1, RIT1, TRAPPC2B, CHURC1, RP11-132J14.3, RP11-365D23.2, CBX5P1, DSTN, MRPL22, PTS, PIK3IP1, RP11-478B9.2, ENOX1, CYB5A, C18ORF21,
CYP46A1, BMS1P13, NKX6-2, ATOX1, BCAS2P2, CDK2AP2, ATG12, ANXA7, ID2, WDSUB1, APOBEC3C, AC027612.6, FAS, SRA1, LHX4, SPATA46, RP4-809F18.1, KLHL9, BNIP1, CYP2F1, TMEM59, YIPF5, ST20, RP4-758J24.4, C1orf52,
KCNN1, PUDP, ADI1, DCAF13, BEND2, CNN2P6, TMEM50B, DMAC1P1, ATG101, FKBP6, RP11-112N19.2, TPST1, RFESDP1, HNRNPH2, ATP6V1G1, RP1-169K13.3, SMIM7, TRIM61, UBE2V2, AP3S1, MPV17, TXNDC9, CYLD, CTC-441N14.4, TNFSF4,
DIPK1A, ZNF132, PYCARD, ZBED11, UBE2Q2P1, C1GALT1C1, SH3BGRL3, TMEM230, C6orf52, NDUFC2, RSRP1, ERLEC1, S100A13, ESD, AC004987.9, RPS4XP19, TCEAL8, C11orf65, FBXO8, RPL21P23, IFNA5, NDUFB3, RP11-393I2.2, QTMAN, KICS2

Transcription factor: TIGD6 (tigger transposable element derived 6)
